Organism: Homo sapiens
Source: Harmonizome dataset HMDB Metabolites of Enzymes
Set type: metabolite
Association: protein-metabolite associations by manual literature curation
Measurement: association by literature curation

Genes (34):
APOA1 APOA4 APOA5 APOB APOC3 APOE CD36 CEL CES1 CETP CPT1A CPT1B CPT2 DGAT1 DGAT2 LIPA LIPC LIPE LIPF LIPG LPL MGLL MOGAT1 MOGAT2 MOGAT3
MTTP P4HB PLB1 PNLIP PNLIPRP1 PNLIPRP2 PNPLA3 PNPLA4 SLC27A1

Set: TG(20:1(11Z)/18:3(9Z,12Z,15Z)/20:2n6)
Link: http://www.hmdb.ca/metabolites/HMDB50743
